Organism: Rattus norvegicus
Source: Rat Genome Database disease ontology annotations
Evidence codes: ISO sequence orthology

Genes annotated directly (1):
- Prkacb (protein kinase cAMP-activated catalytic subunit beta): ISO from OMIM; ISO from ClinVar PMID:25741868

Disease: Cardioacrofacial Dysplasia 2
Identifier: DOID:9003250
Synonyms: CAFD2
Parent terms: is a Cardioacrofacial Dysplasia
